microRNA set: co-SMAD binding
Species: Homo sapiens
Database: miEAA, miRPathDB GO Molecular function mature

microRNAs (6):
- hsa-miR-145-5p
- hsa-miR-205-5p
- hsa-miR-323a-3p
- hsa-miR-708-5p
- hsa-miR-200a-3p
- hsa-miR-200b-3p
